REL (REL proto-oncogene, NF-kB subunit)
Homo sapiens, ChEA3 tissue library, circulatory

Content: genes co-expressed with the factor in samples of this tissue

Co-expressed genes (300):
RP11-153M7.3, ARHGAP15, CLEC4E, KLRD1, AC073333.1, SFMBT2, SLFN12L, ADGRE2, MYO1F, GPR82, ZEB2, NCKAP1L, ZNF675, GCSAML, KDM7A, MARCHF1, AC009060.1, MAP3K2, HTN1, BLOC1S6, GPRIN3, TEX35, C4orf36, SGK3, PCDHA4,
CYSLTR1, SPN, N4BP2L1, TUT4, ACSM2B, CLEC7A, CDKL5, KCNJ13, ADAM32, HELB, SCIMP, C9orf72, RERG, AC092881.1, SERPINA10, EYS, IKZF3, TET2, GPR155, DELEC1, DDHD1, C2orf92, TRAPPC3L, LILRB4, ZBTB25,
RPAP2, KYNU, AP002962.1, DOCK8, NPAP1, CYB5R4, SPATA6L, HLA-L, CD38, GLB1L3, CYP46A1, ZNF506, GOLGA2P5, PRRG4, LCP1, LHFPL5, AP000769.1, TC2N, ATP10B, TMC2, SFT2D2, RP11-157K17.5, TMEM45A, ODF2L, SPINK9,
DENND1B, NXNL2, RP11-33B1.1, MAF, EPPIN, PGM5P2, HAVCR2, PDE6A, POU5F2, C1QC, STK3, NOPCHAP1, ATXN7, FAM241A, MGAT4C, TPH2, ZNF519, NWD1, ABO, MTRFR, B4GALNT2, ACSM2A, RASEF, RORA, AP3B2,
PARP15, PGBD2, TBC1D8B, ZDHHC15, ANKRD36BP2, ALG13, ZNRF2, CSF1R, C5AR2, ZC3H11D, KLF8, SYN3, KPNA5, NEDD4, OLA1P3, ASB4, ADAM28, CTD-2554C21.2, INO80D, NIBAN3, DLEU1, CATSPER2, ANKRD10, ZNF37BP, RPL23AP23,
GPR18, RP11-539G18.1, GALR1, CCDC200, IL10RA, ZNF90P1, ZFYVE16, SIDT1, TMEM212, CRLF3, RP11-749H20.3, LRRTM2, PHC3, KIAA1328, N4BP2L2, TEX9, ZNF793, SLC16A10, EFCAB3, MIPOL1, FAM47E, RP11-646I6.3, CCDC122, HLA-DQA1, CCDC30,
C2orf81, SRGAP3, PLXNC1, ZNF708, KIAA2012, WDPCP, ATP9B, DSC2, OMG, L2HGDH, ZNF233, FGFR1OP2, AKR1B15, SYCP1, NPIPB4, SMCHD1, SLC71A3P, RP11-226E21.4, AL136097.1, ORC4, C2CD3, POU2F1, SIGLEC15, CFL1P1, PAG1,
USP15, CFAP69, FCRL5, OR7D2, SYK, WHAMMP3, NFAT5, SCART1, FTO, RP11-386I23.1, GPR34, GRAMD4P3, SPDYA, SCAF11, ATP8B4, CD84, RP11-455G16.1, ZFP36L2, CARINH, SIGLEC10, INTS6, MBNL3, RP11-497H16.7, ADAMTSL3, ZNF383,
HTN3, KMT2C, ZNF141, MTO1, C1QB, XRCC2, MPEG1, SHISA9, CCDC169, ANKLE1, FAM221A, FAM153B, CREBRF, GNAL, NPL, CLN5, DMXL2, TMEM236, RP11-453N18.1, EVI2B, PPP5D1P, GPCPD1, ZNF774, SCLT1, LDLRAD4,
ACBD7, CCDC125, ZNF480, RP11-705C15.2, FGF13, SZT2, CC2D2B, ZNF154, CCDC66, CNTN4, RP11-484L7.2, ZNF736, FAM228B, MORC4, PLGLB1, LY9, MTCYBP23, SETDB2, FSIP2, LYST, DIP2C-AS1, NUDT16L2P, DGCR5, FAM151B, C12orf76,
GADL1, SLA, MUC20, MBD5, ZNF347, UBE2Q2P2, LINC02898, CD180, TPRXL, UNC13C, CCDC88B, KCNB1, ZNF431, ZBTB44, RGMA, ZNF37A, FRK, TERF1, KAT2B, ARID1B, ADGRL3, HECA, ACSBG1, UGT1A1, LPP,
APOL4, KCNV1, RP11-605P22.1, SLC11A1, NTRK3, SLC35G5, PATE4, OPHN1, SAG, ATAD2B, RP5-1021I20.4, ZFP14, UBN2, EFCAB13, IGFL4, VMP1, CCDC7, C3orf62, DDX50P1, CMKLR1, CLLU1, ZNF791, SLC27A5, CFLAR, ZSCAN30
